TAL1_MEL cell line_mm9_1
Mus musculus (genes given as human orthologs), Harmonizome dataset ENCODE Transcription Factor Binding Site Profiles

Set type: transcription factor binding site profile
Association: gene-transcription factor binding site profile associations by binding of transcription factor near transcription start site of gene in cell line
Measurement: transcription factor DNA-binding by ChIP-seq

Genes (1851):
A3GALT2, AACS, AASDH, AASDHPPT, ABCB10, ABCB4, ABCB6, ABCC4, ABCC5, ABCC6, ABCF2, ABCF3, ABCG4, ABHD15, ABHD16A, ABHD8, ABI3, ABL1, ABLIM3, ACAP3, ACBD5, ACHE, ACKR1, ACOD1, ACP1,
ACP5, ACSL1, ACSS1, ACTRT3, ACYP1, ADAM9, ADAMTS3, ADAT3, ADCK5, ADCY6, ADD1, ADGRG5, ADISSP, ADPRH, ADRB2, AFF1, AFF3, AFF4, AGAP3, AGBL5, AGFG2, AGO1, AGPAT5, AGR2, AHCTF1,
AHCYL1, AHCYL2, AHSA2P, AIFM2, AIRN, AK1, AK8, AKAP10, AKAP6, AKAP7, AKAP8L, AKNA, AKT1, ALDH18A1, ALDH4A1, ALDH8A1, ALDH9A1, ALG6, ALG9, ALKBH1, ALPK3, AMD1, AMD1P2, AMFR, ANG,
ANGPTL4, ANKFY1, ANKRD26, ANKRD33B, ANKRD36, ANKRD55, ANKRD61, ANKZF1, ANO10, ANP32B, ANP32E, ANTKMT, ANXA2, AP1G2, AP1M2, AP2A1, AP2A2, AP5S1, APBB1IP, APEH, APH1A, APLP2, APOBEC3B, APOBR, APOE,
APPL2, AQP1, AQP3, AQP8, ARAP3, AREL1, ARF5, ARHGAP21, ARHGAP25, ARHGAP4, ARHGDIA, ARHGDIB, ARHGEF1, ARHGEF11, ARHGEF12, ARHGEF25, ARHGEF40, ARID5A, ARIH1, ARK2N, ARL4D, ARL6IP1, ARL8B, ARMC9, ARRB1,
ARRB2, ARRDC3, ART4, ARTN, ASAP1, ASB1, ASB17, ASB6, ASF1A, ASIC4, ATE1, ATF1, ATG2A, ATG4B, ATG4D, ATG9A, ATP13A1, ATP13A3, ATP2A3, ATP2B4, ATP2C1, ATP5IF1, ATP5MC1, ATP6V0A1, ATP6V0E1,
ATP6V1E1, ATP7B, ATP8B2, AVEN, AZIN1, B2M, B3GALT4, B3GNT3, B4GALNT1, B4GALT1, B4GALT3, B9D2, BABAM2, BACH1, BAG1, BAK1, BAMBI, BANP, BAZ1A, BAZ2A, BBS12, BCAS3, BCAT2, BCDIN3D, BCL2,
BCL2L13, BCLAF1, BEX4, BFAR, BLM, BLOC1S2, BLTP3A, BLVRB, BMERB1, BORCS7, BRAF, BRD7, BRD9, BRMS1, BRMS1L, BSDC1, BSG, BTAF1, BTBD19, BTC, BTG2, BTN1A1, BTNL10P, C11orf42, C11orf91,
C12orf57, C12orf71, C15orf62, C16orf54, C16orf86, C1GALT1, C1orf116, C1orf162, C1orf21, C1orf52, C1orf54, C1orf74, C2CD2L, C2orf68, C3AR1, C3orf38, C5orf22, C6orf136, C6orf141, C6orf47, C8G, C9orf40, CA1, CABIN1, CABP1,
CACUL1, CALHM2, CALR, CAMSAP2, CAMSAP3, CAND2, CANX, CAP2, CAPG, CAPN1, CAPN10, CAPZA1, CAPZA2, CASP3, CAT, CATSPER2, CBFA2T3, CBL, CCAR1, CCDC102A, CCDC117, CCDC137, CCDC157, CCDC171, CCDC186,
CCDC22, CCDC63, CCDC77, CCDC97, CCL25, CCND2, CCNE1, CCNI, CCR1, CCR3, CCRL2, CCT6A, CD151, CD180, CD19, CD200R1, CD200R1L, CD226, CD248, CD274, CD44, CD53, CD82, CDA, CDAN1,
CDC14B, CDC25A, CDC42EP1, CDC42EP4, CDC5L, CDC6, CDCP2, CDK20, CDK4, CDK5, CDK5RAP3, CDKN2AIP, CELA1, CELF6, CENPA, CENPH, CENPN, CENPT, CENPV, CEP350, CEP43, CEP55, CEP57, CEP70, CEP97,
CETN3, CFAP57, CFAP96, CHD1, CHD9, CHEK2, CHMP5, CHN1, CHORDC1, CHPF, CIAO1, CIAO2A, CIB1, CIC, CIMAP1B, CIRSR, CISH, CIT, CITED4, CIZ1, CKAP2L, CKS2, CLCA1, CLCA2, CLCA4,
CLCN3, CLCN6, CLEC10A, CLEC12A, CLEC4E, CLIC1, CLK3, CLK4, CLN3, CLNS1A, CLPTM1, CLRN3, CLSTN3, CLTA, CLUH, CLYBL, CMAS, CMTM6, CNDP2, CNNM4, CNR2, COG1, COLEC11, COMMD7, COMTD1,
COQ6, COX16, COX6A1, COX6C, CPA1, CPA3, CPNE7, CPOX, CPSF7, CPT1A, CRACR2A, CREBBP, CREG1, CRIP2, CRISP1, CRK, CRLF3, CROCC, CRYBA4, CS, CSF2, CSF2RB, CSF2RBP1, CSGALNACT2, CSK,
CST7, CTBP1, CTDNEP1, CTRL, CTSE, CTSW, CUEDC1, CUL4B, CWC27, CXCR4, CXXC1, CXXC5, CYB561D1, CYB5D1, CYB5R3, CYGB, CYP17A1, CYP2B6, CYP4X1, DAAM1, DAGLB, DAO, DAPP1, DAZAP1, DBN1,
DBP, DCAF11, DCAF5, DCAF7, DCAF8, DCK, DCUN1D3, DDAH2, DDIT3, DDOST, DDX21, DDX23, DDX28, DDX31, DDX39A, DDX47, DDX56, DEDD2, DEF6, DEF8, DEGS1, DELE1, DENND10, DENND1A, DENND6A,
DEPDC1B, DERL1, DERL2, DGAT1, DGCR2, DGCR8, DGUOK, DHDH, DHODH, DIDO1, DISP2, DLG4, DLX1, DMAP1, DMKN, DNAAF10, DNAAF19, DNAJA3, DNAJA4, DNAJB11, DNAJB2, DNAJB3P, DNAJB6, DNAJC10, DNAJC13,
DNAJC16, DNAJC19, DNAJC8, DNM2, DOCK8, DOK2, DOK3, DONSON, DR1, DROSHA, DSTN, DSTYK, DTWD1, DTYMK, DUS2, DUSP10, DUSP28, DUSP3, DUSP6, DYNC2I2, DYNLT2B, DYNLT4, E2F1, E2F8, E4F1,
EAF1, EBNA1BP2, EBP, ECE1, ECT2, EDEM3, EEF2, EFCAB8, EFHD2, EFTUD2, EGR3, EHBP1L1, EIF2AK1, EIF3B, EIF3E, EIF3I, EIF4EBP1, EIF4G1, EIF5B, EIF6, ELAVL1, ELF1, ELMO2, ELP2, ELP5,
EMC10, EMC9, EML3, EMP3, ENKD1, ENTR1, EP400, EPB41, EPB42, EPN1, EPN2, EPOR, ERBIN, ERLN, ERMAP, ERN1, ERO1A, ESPNL, ESRRA, ESYT1, EVI5, EXOC7, EXOSC1, F2, F8A1,
FADD, FADS3, FAHD1, FAM110C, FAM117B, FAM161B, FAM169A, FAM234B, FAM3A, FAM53A, FAM76A, FAM76B, FAM89B, FARSA, FASTKD4, FBL, FBP2, FBXO3, FBXW11, FBXW7, FCF1, FCGR1A, FCGR2A, FECH, FEN1,
FERMT3, FES, FEZ2, FFAR1, FGF2, FGF21, FGR, FHIP2A, FIS1, FKBP1A, FKBP1B, FLI1, FLOT1, FLT3LG, FMC1, FOXH1, FRRS1, FTH1, FTL, FURIN, FXN, FYB1, G3BP1, G6PC3, GABARAP,
GABARAPL1, GADD45A, GAL3ST2, GALNT1, GALNT7, GARIN5A, GAS2L1, GATA1, GATC, GBGT1, GDE1, GDF9, GDPGP1, GEMIN8, GFAP, GFI1B, GFPT2, GGA1, GGCT, GGTA1P, GID8, GIN1, GINS4, GLO1, GLRX,
GLRX5, GLS, GLTPD2, GMDS, GMEB1, GNA11, GNA13, GNAT2, GNB1, GNGT2, GNL3L, GNPDA1, GNPTAB, GOLGA7B, GOLT1B, GOT1L1, GP1BA, GP5, GP9, GPATCH1, GPBAR1, GPBP1, GPCPD1, GPD1, GPR183,
GPX1, GRAP2, GRIN1, GRK5, GRK6, GRM6, GRN, GRSF1, GSE1, GSK3A, GSTA4, GSTM5, GTF2B, GTF2E2, GTF2H2, GTF2IRD2, GTF3C1, GTF3C4, GTF3C6, GTPBP2, GUCD1, GUSB, GYPA, GYPC, H1-1,
H1-4, H1-8, H2AC20, H2AC21, H2AC6, H2BC21, H2BC6, H2BC9, H3C1, H3C3, H3C6, H3C8, H4C1, H4C13, H4C14, H4C16, H4C3, H4C4, H4C6, HACE1, HADH, HAGH, HAUS1, HAUS2, HAUS4,
HAVCR2, HBB, HBG2, HDAC6, HDAC7, HDDC3, HDLBP, HECTD1, HECTD3, HEMGN, HERC1, HFE, HIC1, HIGD1A, HINT3, HIPK1, HLA-DMB, HMBS, HMG20B, HMGB2, HMGXB3, HNMT, HNRNPF, HNRNPH1, HNRNPH3,
HOOK2, HOXC6, HSCB, HSP90AA1, HSPB9, HYCC1, IBA57, IBTK, ICAM2, ICAM4, ICMT, ID1, IER3, IER5, IFNGR1, IFNGR2, IFRD2, IFT172, IFTAP, IGFBP4, IGLL1, IKBKG, IL1B, IL1R2, IL1RAP,
IL20RA, IL4, IL40, IL5RA, IL6, IL6R, IL9R, ILRUN, IMPDH2, INAFM1, INF2, ING1, ING5, INO80C, INSIG1, INTS15, INTS6L, IQCE, IRAG2, IRAK2, IRGM, IRGQ, ISCA1, ISCA2, ISG15,
ISG20, ISOC2, IST1, ISY1, ITFG2, ITGA2B, ITGA4, ITGB2, ITGB3, ITGB7, ITM2A, ITM2B, ITPKC, IZUMO4, JAK2, JOSD1, JPX, KAT2A, KAT2B, KAT6B, KATNAL2, KATNIP, KAZALD1, KBTBD3, KCNAB3,
KCNK6, KCNN4, KCNQ1, KCTD11, KCTD13, KCTD14, KCTD7, KDM2B, KDM5A, KDM6A, KDM6B, KEL, KGD4, KIAA0513, KIF23, KIFC1, KISS1R, KLF1, KLF10, KLHL22, KLHL24, KLHL6, KLRA1P, KMT2E, KNL1,
KRCC1, LAMTOR1, LAMTOR2, LAPTM4A, LAPTM5, LARP1, LBR, LCMT2, LCT, LDHA, LEPROT, LGALS1, LGALS3BP, LGALS7, LGMN, LGR5, LILRB3, LIMD2, LIPA, LMNA, LMO2, LONRF1, LPCAT2, LPIN2, LRIG2,
LRP10, LRRC1, LRRC25, LRRC39, LRRC57, LRRC75A, LRRFIP2, LRTOMT, LRWD1, LSM7, LSMEM1, LST1, LTB4R, LTC4S, LUZP1, LY6G6F, LYL1, LYN, LYPD8, LYRM1, MACIR, MALAT1, MAN2B1, MANBAL, MAP1LC3B,
MAP1S, MAP2K2, MAP2K4, MAP3K1, MAP3K14, MAP3K20, MAP3K6, MAPK14, MAPKAPK2, MARS1, MAST1, MAT2B, MATN1, MBNL1, MCAM, MCPH1, MDC1, MDM2, ME2, MED14, MED17, MED6, MED7, MEF2A, MEF2D,
MEGF9, MEPCE, METAP2, METTL3, METTL6, MFSD2B, MFSD6, MGAT1, MGAT4B, MGST2, MGST3, MIA2, MICAL1, MICOS10, MIER3, MINDY1, MINK1, MIR132, MIR142, MIR146B, MIR21, MIR212, MIS12, MKLN1, MMD,
MMP28, MOB2, MOB3A, MOCS1, MON1B, MOSPD3, MOV10, MPLKIP, MPP2, MPPE1, MPZL2, MRPL1, MRPL11, MRPL15, MRPL20, MRPL34, MRPL38, MRPL52, MRPL9, MRPS18B, MS4A2, MS4A3, MSH5, MSH6, MSI2,
MSMB, MST1, MST1R, MTF1, MTF2, MTFR1, MTFR1L, MTFR2, MTHFD1L, MTHFR, MTMR12, MTMR2, MTO1, MUC13, MVD, MX2, MYBL2, MYC, MYCT1, MYH10, MYL12A, MYLIP, MYNN, MYO1A, MYO9B,
N4BP2L2, NAA38, NAAA, NAALADL1, NAB1, NAGA, NAIF1, NANOS2, NANP, NAP1L1, NAT8, NAT9, NATD1, NAV1, NCAPG2, NCKAP1, NCKIPSD, NCLN, NCOA4, NDEL1, NDST2, NDUFA13, NDUFA3, NDUFB9, NDUFS2,
NDUFS5, NEAT1, NEDD4, NEK8, NEURL1B, NEURL3, NFAM1, NFATC2IP, NFE2L2, NFKBIE, NFXL1, NFYA, NHERF4, NHLRC4, NIN, NINJ1, NIPBL, NIPSNAP2, NISCH, NKAIN3, NKIRAS2, NLGN2, NLRP10, NLRX1, NMRAL1,
NOB1, NOC3L, NOLC1, NOMO1, NOP53, NOS3, NPC2, NPHP1, NPRL3, NQO2, NR1D2, NR2F1, NRAP, NRGN, NRM, NSMAF, NT5C, NT5C3A, NT5DC1, NT5DC3, NTN3, NUCB1, NUDT19, NUDT22, NUMBL,
NUP107, NUP88, NUPR1, NUSAP1, NUTF2, NXF1, NXPE2, NXPE4, OAF, OARD1, OAS3, OASL, OAZ1, OCEL1, OCIAD1, OCRL, OGFRL1, OIP5, OPRD1, OPTC, OR2H2, OR4E2, OR6K2, OR6P1, ORAI3,
ORC2, ORC5, ORMDL3, OSBPL2, OSBPL7, OSCAR, OSM, OSTM1, OTOS, OTUD5, OTUD6B, OXLD1, OXSR1, P2RX1, P2RX3, P2RX4, P2RX7, P4HB, PACC1, PACS2, PADI3, PAIP2, PAK6, PANK4, PAQR7,
PAQR9, PARD6B, PARL, PARN, PARP1, PARP16, PARVB, PATL1, PATZ1, PCDHGC5, PCK2, PCP2, PDCD4, PDCD6IP, PDE4DIP, PDE6B, PDE9A, PDGFB, PDIA2, PDIA3, PDK1, PDPK1, PELO, PES1, PEX11A,
PEX5, PF4, PFKL, PFKM, PFKP, PFN3, PGLS, PGM2L1, PGS1, PHETA1, PHETA2, PHF10, PHF13, PHF21B, PHF5A, PI16, PICALM, PIGL, PIGN, PIGQ, PIGV, PIK3CB, PIK3R6, PILRA, PILRB,
PINX1, PIP5K1B, PITHD1, PKD1L2, PKD1L3, PKD2L2, PKHD1L1, PKIG, PKLR, PKM, PKN2, PLA2G10, PLA2G4A, PLA2G4C, PLAA, PLAGL2, PLCB3, PLCL2, PLEK2, PLEKHA4, PLEKHA6, PLEKHG3, PLEKHH3, PLEKHJ1, PLEKHO2,
PLEKHS1, PLET1, PLGRKT, PLIN3, PLN, PLSCR2, PLSCR3, PLVAP, PMF1, PMPCA, PNKP, PNN, PNO1, PNP, PNPO, PODXL, POFUT1, POGZ, POLB, POLG, POLR2A, POLR3E, POLR3H, POLR3K, POM121,
POP1, POPDC2, PPA1, PPCDC, PPIF, PPIP5K2, PPM1A, PPM1D, PPM1G, PPOX, PPP1R10, PPP1R13B, PPP1R15A, PPP1R37, PPP2R1B, PPP2R5B, PPP3CB, PPP6R2, PPY, PRCC, PRDX1, PRDX2, PRDX6, PRELID2, PRELID3B,
PRG2, PRIMPOL, PRKAG1, PRKAR1A, PRKCA, PRMT3, PRMT5, PROKR1, PROSER2, PRP4K, PRPF18, PRR13, PRR14L, PRUNE1, PSAT1, PSEN2, PSKH1, PSMB8, PSMB9, PSMD4, PSME1, PSME3, PSMF1, PSPH, PTDSS2,
PTGDR2, PTGER4, PTGIR, PTP4A1, PTPA, PTPN7, PTPRE, PTPRJ, PTPRS, PTPRVP, PUSL1, PYCR2, PYGO2, PYROXD2, QPCTL, R3HDM1, R3HDM4, RAB11A, RAB13, RAB14, RAB19, RAB21, RAB22A, RAB30, RAB40C,
RAB5C, RAB8B, RABEP2, RABEPK, RABGAP1L, RABGEF1, RABGGTA, RAC2, RAD23A, RAD23B, RAD51B, RALB, RALBP1, RANBP2, RAPGEF6, RASAL1, RASGEF1C, RASGRP2, RASL11B, RASSF3, RBBP7, RBCK1, RBKS, RBM15B, RBM33,
RBM38, RBM39, RBM41, RBM43, RBMS2, RBP2, RCN1, RCSD1, REC8, RECQL, RELCH, REPS2, RESF1, REXO2, RFC2, RFESD, RGS1, RGS18, RHAG, RHBDD3, RHD, RHOG, RHOT2, RIDA, RINT1,
RIPOR1, RIPPLY1, RMC1, RMDN3, RMND5B, RMRP, RNASE4, RNASE6, RNASEH2A, RNASEL, RND2, RNF121, RNF123, RNF13, RNF139, RNF145, RNF167, RNF181, RNF19A, RNF26, RNGTT, RNPC3, RNPS1, RNU11, ROGDI,
ROM1, RPAIN, RPIA, RPL23A, RPL36, RPL36A, RPL37A, RPL41, RPLP1, RPP25, RPP38, RPS26, RPUSD4, RRAGA, RSAD1, RSU1, RUMY1, RUNX3, RWDD3, RYBP, S100A4, S100Z, S1PR1, SACK1G, SACM1L,
SAMSN1, SAP25, SAPCD1, SART1, SASS6, SBNO2, SCAMP4, SCARB1, SCARB2, SCARNA13, SCD5, SCN11A, SCRIB, SCRN1, SCRN3, SCRT1, SCYL2, SDC1, SDE2, SDHAF2, SEC11C, SEC14L1, SEC14L2, SEC23IP, SEC24A,
SEH1L, SELENBP1, SELENOI, SELENOM, SEMA4F, SENP1, SENP5, SEPTIN1, SEPTIN2, SEPTIN8, SERBP1, SERINC1, SESN2, SF3A1, SF3A2, SF3B1, SF3B3, SFT2D2, SFXN3, SFXN5, SGCA, SGF29, SGIP1, SGSH, SH2B3,
SH3GLB1, SH3KBP1, SH3TC2, SH3YL1, SHANK3, SHBG, SHLD1, SHMT2, SHQ1, SIGLEC5, SIK3, SIKE1, SIMC1, SIN3A, SIPA1, SIRAL1, SIVA1, SKIL, SLC12A4, SLC12A6, SLC16A10, SLC16A13, SLC17A4, SLC18A2, SLC1A4,
SLC22A15, SLC22A23, SLC22A3, SLC22A4, SLC25A1, SLC25A11, SLC25A21, SLC25A25, SLC25A28, SLC25A51, SLC26A1, SLC26A11, SLC2A6, SLC2A9, SLC30A10, SLC30A9, SLC34A3, SLC35B1, SLC35E2A, SLC35E4, SLC37A1, SLC37A3, SLC38A12, SLC38A5, SLC39A2,
SLC39A6, SLC39A8, SLC40A1, SLC43A1, SLC44A1, SLC46A3, SLC4A1, SLC4A2, SLC51A, SLC52A3, SLC66A2, SLC6A3, SLC6A9, SLC7A1, SLC7A5, SLC9A1, SLF2, SLFN14, SLFN5, SLIRP, SLK, SLX4, SMAD3, SMAP1, SMAP2,
SMARCC1, SMG5, SMG6, SMG8, SMG9, SMIM1, SMIM13, SMIM3, SMIM5, SMPD1, SMPD5, SMS, SMTNL1, SNCA, SNHG10, SNHG12, SNORA16A, SNORA44, SNORA61, SNORD12, SNORD37, SNORD57, SNORD99, SNRNP40, SNRPD2,
SNRPD3, SNTB2, SNX14, SNX21, SNX22, SNX32, SNX9, SOAT2, SOCS7, SOWAHA, SP2, SPATA2, SPATA25, SPATA31F1, SPEF1, SPG21, SPI1, SPINK4, SPIRE2, SPN, SPON2, SPOPL, SPPL2B, SPR, SPRY4,
SPRYD3, SPRYD4, SPSB2, SPTA1, SPTB, SPTSSA, SPTY2D1, SRD5A3, SREBF2, SREK1IP1, SRGAP2, SRGN, SRP54, SRR, SRRM1, SRSF1, SRSF4, SRSF5, SSBP2, SSR1, SSR2, SSRP1, SSX2IP, ST3GAL1, ST3GAL2,
ST3GAL4, ST3GAL5, ST7L, STAB1, STAB2, STAR, STARD10, STAT5B, STAU1, STIM1, STK10, STK11, STK25, STOM, STX11, STX17, STX1A, STX2, STX4, STXBP3, SUGCT, SUN1, SUPT4H1, SUSD1, SUSD6,
SYNE3, SYT11, TACC3, TACO1, TAF12, TAF1C, TANGO2, TAOK3, TAP1, TAPBPL, TARBP1, TATDN1, TBC1D1, TBC1D13, TBC1D15, TBC1D22B, TBCA, TBCCD1, TBL1XR1, TBL3, TCEANC, TCIRG1, TCP11L1, TCP11L2, TDRD9,
TEAD3, TEC, TEDC2, TEF, TESMIN, TESPA1, TFG, TFR2, TFRC, THAP1, THAP4, THAP6, THEM6, THTPA, THY1, TIAM1, TICAM1, TIGAR, TIGD3, TIGIT, TINAGL1, TIPIN, TIRAP, TLCD4, TLCD5,
TLK1, TLNRD1, TM2D2, TM6SF2, TM9SF3, TM9SF4, TMC6, TMC8, TMED1, TMEM120B, TMEM123, TMEM127, TMEM129, TMEM131L, TMEM135, TMEM144, TMEM150B, TMEM179B, TMEM198, TMEM202, TMEM210, TMEM217, TMEM221, TMEM234, TMEM258,
TMEM278, TMEM86B, TMEM88, TMEM95, TMOD1, TMOD3, TMPRSS9, TMT1A, TMUB1, TMX1, TNFAIP2, TNFRSF14, TNIP1, TNIP2, TNK2, TNKS, TNNC1, TNNI3, TOLLIP, TOM1, TOMM20L, TOMM70, TOP3B, TP53, TP53I13,
TPCN1, TPRG1L, TPRKB, TRA2B, TRAF5, TRAPPC9, TREML1, TREML2, TRIAP1, TRIM10, TRIM16, TRIM44, TRIM5, TRIM56, TRIM58, TRIM59, TRIP13, TRMT13, TRPC2, TRPM2, TRPT1, TRUB1, TSPAN32, TSPAN5, TSPAN8,
TSPO2, TSPYL3, TSSK6, TTC12, TTC39A, TTPAL, TUBB3, TUBB4B, TUBGCP5, TUT4, TVP23B, TXN2, TXNDC11, TXNIP, U2AF1, UBA52, UBA7, UBAP1L, UBASH3A, UBE2F, UBE2L6, UBE2O, UBE2Q1, UBL3, UBLCP1,
UBN2, UBQLN4, UBR1, UBXN11, UBXN4, UFSP2, UGCG, UGP2, UGT1A6, UIMC1, UNC119, UNC13D, UNC45A, UNC93B1, UPF2, UQCC3, UQCRQ, UROD, USB1, USP14, USP15, USP18, USP2, USP33, USP39,
USP46, USP49, USP7, USP9X, UTP6, UTRN, VAMP2, VAMP8, VARS1, VAT1, VCL, VCPIP1, VEGFB, VILL, VIM, VPREB1, VPS37B, VRK2, VSIR, VTI1B, VWA8, WAPL, WASF2, WBP2, WBP4,
WDR13, WDR55, WDR74, WDR83, WDR93, WDSUB1, WIPF1, WIPI1, WNK4, WRAP53, WRN, WWP2, XPO7, XPOT, XRCC2, XRN2, YBX3, YKT6, YLPM1, YPEL3, YPEL4, YTHDF2, YWHAZ, ZBTB1, ZBTB12,
ZBTB17, ZBTB18, ZBTB25, ZBTB37, ZBTB39, ZBTB48, ZBTB5, ZBTB7A, ZC3H10, ZC3H13, ZC3H3, ZC3H4, ZC3HAV1, ZCCHC12, ZCCHC17, ZDHHC14, ZDHHC16, ZEB2, ZFAND4, ZFP1, ZFP28, ZFP69, ZFYVE26, ZFYVE27, ZMYND11,
ZNF106, ZNF143, ZNF175, ZNF219, ZNF275, ZNF316, ZNF319, ZNF335, ZNF354C, ZNF385A, ZNF395, ZNF407, ZNF48, ZNF593, ZNF609, ZNF623, ZNF705A, ZNF706, ZNF740, ZNF787, ZNF821, ZNF839, ZNHIT6, ZRANB3, ZRSR2P1,
ZZZ3
